Organism: Homo sapiens
Source: GenCC gene-disease validity submissions

Genes (1):
- HTT (huntingtin): supportive (autosomal dominant, Orphanet) PMID:17181545

Disease: juvenile Huntington disease
Identifier: MONDO:0016621
